GO term: pyrimidine nucleotide transport
Species: Escherichia coli K-12
Database: Gene Ontology annotations
Description: The directed movement of a pyrimidine nucleotide, any compound consisting of a pyrimidine nucleoside esterified with (ortho)phosphate, into, out of or within a cell.
Identifier: GO:0006864
Parent terms: is a nucleotide transport
Aspect: biological process
Evidence codes: IEA electronic annotation

Genes annotated directly (1):
- rutG (pyrimidine:H(+) symporter): involved in, IEA
